Organism: Homo sapiens
Source: Enrichr library DisGeNET
Set type: genes associated with a disease
Resource: https://www.disgenet.org

Genes (63):
HBA2, FGF20, WDPCP, HBA1, RPGRIP1, TMEM67, GMPPB, RET, NEK8, AGT, PLAGL1, RPGRIP1L, INVS, CSPP1, POR, B9D2, REN, DOCK6, NPHP3, HYMAI, BMPER, HSPA9, TMEM231, B9D1, TMEM107,
AGTR1, PDGFA, ALX4, ITGA8, TALDO1, OPHN1, TCTN2, ACE, RNU4ATAC, TMEM70, LIFR, MBTPS2, SEC24D, MKS1, CEP290, PDGFRA, CHRM3, WNT4, COQ7, FBLN5, BUB1B, CERT1, WDR73, NEK9, PAX2,
KIF14, AMER1, TMEM216, LARS2, CC2D2A, PKHD1, PDGFB, FBN1, PDPN, ZNF592, PDGFRB, TCTN3, GREB1L

Gene set: Oligohydramnios
